Organism: Xenopus laevis
Source: Alliance of Genome Resources disease annotations
Evidence codes: IEA electronic annotation

Associated genes (2):
- slitrk6.L (SLIT and NTRK like family member 6 L homeolog): implicated via orthology, IEA based on SLITRK6 (Hsa)
- slitrk6.S (SLIT and NTRK like family member 6 S homeolog): implicated via orthology, IEA based on SLITRK6 (Hsa)

Disease: high myopia-sensorineural deafness syndrome
A syndrome characterized by severe myopia and moderate to profound, bilateral, progressive sensorineural hearing loss that has material basis in homozygous or compound heterozygous mutation in the SLITRK6 gene on chromosome 13q31.1.
Identifier: DOID:0111628
Synonyms: deafness and myopia; deafness and myopia syndrome; DFNMYP
Parent terms: is a autosomal recessive disease; is a sensorineural hearing loss; is a syndrome; is a High Myopia; is a Deafness
